# meiotic septin complex

Organism: Candida parapsilosis CDC317
Source: Gene Ontology annotations
Aspect: cellular component
Evidence codes: IEA electronic annotation

A heterooligomeric septin complex that acts during meiotic cell division.

Genes annotated directly (1):
- CDC10 (septin): part of, IEA

Identifier: GO:0032152
Parent terms: is a septin complex
